# PD243201

Organism: Homo sapiens
Source: Probes & Drugs

Targets (8):
- ALDH1A1 (aldehyde dehydrogenase 1 family member A1): biochemical pActivity 4.45
- DDO (D-aspartate oxidase): biochemical pActivity 5.04
- FBXO3 (F-box protein 3): biochemical pActivity 4.78
- FFP: biochemical pActivity 4.1
- KDM4E (lysine demethylase 4E): biochemical pActivity 4.55
- KMT2A (lysine methyltransferase 2A): biochemical pActivity 4.68
- LMNA (lamin A/C): biochemical pActivity 5.8
- MEN1 (menin 1): biochemical pActivity 4.68
